# GRIN1

Organism: Homo sapiens
Source: Harmonizome dataset Pathway Commons Protein-Protein Interactions
Set type: interacting protein
Association: protein-protein associations from low-throughput or high-throughput protein-protein interaction data
Measurement: association by data aggregation

glutamate receptor, ionotropic, N-methyl D-aspartate 1. The protein encoded by this gene is a critical subunit of N-methyl-D-aspartate receptors, members of the glutamate receptor channel superfamily which are heteromeric protein complexes with multiple subunits arranged to form a ligand-gated ion channel. These subunits play a key role in the plasticity of synapses, which is believed to underlie memory and learning. Cell-specific factors are thought to control expression of different isoforms, possibly contributing to the functional diversity of the subunits. Alternatively spliced transcript variants have been described. [provided by RefSeq, Jul 2008] (NCBI Entrez Gene Database, 2902)

Genes (245):
ACTN2, AKAP9, ATP2B1, ATP2B2, ATP2B3, ATP2B4, CACNA1A, CACNA1B, CACNA1C, CACNA1D, CACNA1E, CACNA2D2, CACNA2D3, CACNB1, CACNB2, CACNB3, CACNB4, CACNG2, CACNG4, CALM1, CAMK2A, CAMK2B, CAMK2D, CAMK2G, CANX,
CAPN1, CAPN10, CAPN11, CAPN12, CAPN2, CAPN3, CAPN5, CAPN6, CAPN7, CAPN9, CAPNS1, CAPNS2, CATSPER1, CATSPER2, CATSPER3, CATSPER4, CATSPERB, CATSPERD, CATSPERG, CDH2, CIT, CLIC2, CLTC, CNGA1, CNGB1,
CTNNB1, DLG2, DLG3, DLG4, DLGAP4, DNM1, DRD1, DUSP4, EPHB2, EPHB4, ERBB4, FKBP1B, FUS, FYN, GRIA1, GRIA2, GRIA3, GRIA4, GRIN2A, GRIN2B, GRIN2D, GRIN3A, GRIN3B, HNRNPU, HRAS,
HSPA1B, HTR3A, HTR3B, HTR3C, HTR3D, INA, ITPR1, ITPR2, ITPR3, LNX1, LRP8, MAP2, MAP2K2, MAP3K10, MCOLN1, MCOLN2, MCOLN3, MYH9, NANOS1, NCOA1, NCOA2, NEFL, NEK6, NF1, NR1H4,
ORAI1, P2RX1, PDZD11, PKN1, PKN2, PKN3, PLAT, PLCB4, PLCG1, PPP2CB, PPP2R1A, PPP2R2A, PRKCA, PRKCB, PRKCD, PRKCE, PRKCG, PRKCH, PRKCI, PRKCQ, PRKCZ, RAC1, RAC2, RAP2A, RHOG,
RHOJ, RHOQ, RPS6KA3, RXRA, RYR1, RYR2, RYR3, SLC10A1, SLC10A2, SLC10A6, SLC12A1, SLC12A2, SLC12A3, SLC13A1, SLC13A2, SLC13A3, SLC13A4, SLC13A5, SLC17A1, SLC1A1, SLC1A2, SLC1A3, SLC1A6, SLC1A7, SLC20A1,
SLC20A2, SLC22A15, SLC22A16, SLC22A4, SLC22A5, SLC23A1, SLC23A2, SLC24A1, SLC24A2, SLC24A3, SLC24A4, SLC24A5, SLC28A1, SLC28A2, SLC28A3, SLC34A1, SLC34A2, SLC34A3, SLC38A1, SLC38A2, SLC38A3, SLC38A5, SLC3A2, SLC4A10, SLC4A8,
SLC5A1, SLC5A11, SLC5A2, SLC5A3, SLC5A4, SLC5A5, SLC5A6, SLC5A7, SLC5A8, SLC5A9, SLC60A2, SLC6A1, SLC6A11, SLC6A12, SLC6A13, SLC6A14, SLC6A15, SLC6A19, SLC6A2, SLC6A20, SLC6A3, SLC6A5, SLC6A6, SLC6A7, SLC6A8,
SLC6A9, SLC7A6, SLC7A7, SLC8A1, SLC8A2, SLC8A3, SLC9A1, SLC9A2, SLC9A3, SLC9A4, SLC9A5, SLC9B1, SLC9C2, SP3, SPTAN1, SRC, SRI, STIM1, SYNGAP1, TIAM1, TJP1, TPCN1, TPCN2, TRAF3, TRDN,
TRPA1, TRPC1, TRPC3, TRPC4, TRPC4AP, TRPC5, TRPC6, TRPC7, TRPM1, TRPM2, TRPM3, TRPM6, TRPM7, TRPM8, TRPV1, TRPV2, TRPV3, TRPV4, TRPV5, TRPV6

Link: http://www.ncbi.nlm.nih.gov/gene/2902
